# endothelial tube morphogenesis

Organism: Homo sapiens
Source: Harmonizome dataset GO Biological Process Annotations 2025
Set type: biological process
Association: gene-biological process associations from curated gene annotations
Measurement: association by literature curation

The process in which the anatomical structures of a tube are generated and organized from an endothelium. Endothelium refers to the layer of cells lining blood vessels, lymphatics, the heart, and serous cavities, and is derived from bone marrow or mesoderm. Corneal endothelium is a special case, derived from neural crest cells. (Gene Ontology, GO_0061154)

Genes (10):
- ACVRL1 (activin A receptor like type 1)
- BSG (basigin (Ok blood group))
- CCM2 (CCM2 scaffold protein)
- CSNK2B (casein kinase 2 beta)
- CTNNB1 (catenin beta 1)
- PRKD2 (protein kinase D2)
- RBPJ (recombination signal binding protein for immunoglobulin kappa J region)
- RHOA (ras homolog family member A)
- RHOB (ras homolog family member B)
- STARD13 (StAR related lipid transfer domain containing 13)

Link: http://amigo.geneontology.org/amigo/term/GO:0061154
